Organism: Homo sapiens
Source: Enrichr library GO Biological Process 2026
Set type: genes annotated to a Gene Ontology biological process
Resource: http://www.geneontology.org/

Genes (9):
- ATG101 (autophagy related 101)
- ATG13 (autophagy related 13)
- PIK3C3 (phosphatidylinositol 3-kinase catalytic subunit type 3)
- RAB3GAP1 (RAB3 GTPase activating protein catalytic subunit 1)
- RAB3GAP2 (RAB3 GTPase activating non-catalytic protein subunit 2)
- RABL3 (RAB, member of RAS oncogene family like 3)
- RB1CC1 (RB1 inducible coiled-coil 1)
- SVIP (small VCP interacting protein)
- ULK1 (unc-51 like autophagy activating kinase 1)

Set: Regulation of Protein Lipidation (GO:1903059)
